Set: fmo1
Species: Homo sapiens
Database: Harmonizome dataset GeneRIF Biological Term Annotations
Description: flavin containing monooxygenase 1. Metabolic N-oxidation of the diet-derived amino-trimethylamine (TMA) is mediated by flavin-containing monooxygenase and is subject to an inherited FMO3 polymorphism in man resulting in a small subpopulation with reduced TMA N-oxidation capacity resulting in fish odor syndrome Trimethylaminuria. Three forms of the enzyme, FMO1 found in fetal liver, FMO2 found in adult liver, and FMO3 are encoded by genes clustered in the 1q23-q25 region. Flavin-containing monooxygenases are NADPH-dependent flavoenzymes that catalyzes the oxidation of soft nucleophilic heteroatom centers in drugs, pesticides, and xenobiotics. Several transcript variants encoding different isoforms have been found for this gene. [provided by RefSeq, Sep 2013] (NCBI Entrez Gene Database, 2326)
Set type: biological term
Association: gene-biological term associations from literature-supported statements describing functions of genes
Measurement: association by literature curation

Genes (3):
FMO1, FMO3, FMO4
